# Vitamin B 6

Organism: Homo sapiens
Source: Enrichr library PhenGenI Association 2021
Set type: genes mapped to variants associated with a trait
Resource: https://www.ncbi.nlm.nih.gov/gap/phegeni

Genes (56):
ADCYAP1R1, ALKBH3, ALPL, CCDC25, CD80, CFAP20DC-AS1, CPNE8, DIO2, DYRK2, EEF1GP4, FHIT, FIBCD1, FLRT2, GALC, GBE1, H3Y1, HNRNPA1P38, HNRNPA3P8, HNRNPKP3, IPCEF1, JRKL-AS1, KCNN3, KIF21A, KRT18P50, LAMC3,
LRP1B, MANEA, MCM9, MIR1302-7, NBPF3, NMD3, NOTCH2, NPL, NRG3, NRXN1, NTAN1P3, OPRM1, P2RX7, PDZRN4, PFN1P10, PHB1P2, PKHD1, PSMC1P7, RGCC, RNA5SP347, RPA2P2, RPL36AP21, RPL9P23, RYR2, SP140L,
SPTSSB, SSXP10, TGFBRAP1, TRSUP-CTA3-1, VWA8, ZFHX3
